# MAP3K13 (mitogen-activated protein kinase kinase kinase 13)

Organism: Homo sapiens
Source: KEA3, STRING library
Content: functional partners from STRING

Associated proteins (418):
STAT3, BCL3, TMEM14C, PYGM, MEN1, RND2, DIABLO, RHOJ, RHOBTB1, MAP4K5, BTNL8, TTBK1, VASP, MLKL, PRDX1, EPPK1, SMAD4, RBM5, CSAD, KSR2, PIK3R3, SH3RF1, CACNA2D4, SENP1, MAPKAPK3,
ARMCX2, PCSK1, ZFHX3, MAP2K3, PRKAB1, BATF2, SLFN12, RAE1, KIF24, LRRK2, PHLDA1, FBXO42, ARID1B, SPTBN5, RAC2, BRAF, TNNI3K, RHOH, RAC1, RHOA, CRIM1, MAP2K1, LPIN2, ULK3, RCOR1,
GAPDH, PPFIA4, MAPK1, CREB5, CRKL, PLEKHA8, FKBP2, KIN, HINFP, SKP1, RIPK1, TBPL1, MKKS, C3orf70, SENP3, EVA1B, PANK3, ATOH7, BCL2L1, APP, SPTBN1, GLRX, MTG2, PRKN, MRTFA,
FBXO17, IFNG, ARL17A, EVPLL, SOAT2, NCKIPSD, SPSB2, GSK3A, KDM1A, CLMN, INPPL1, DVL3, IKBKB, MAP3K3, RIPK2, TMEM14B, CHRM1, ELP1, A1BG-AS1, MAPKAPK5, RUMY1, CAMSAP2, PPFIA2, RBX1, AGBL4,
SLC9C2, TP53, H2AC20, PLEC, MAPK8, CTBP1, MAPKAPK2, EXTL3, PRDX2, MAPK7, KRAS, RBL1, ATF2, FTH1, NTRK2, MAPK13, MAPT, ARHGAP5, SHROOM3, DSCAML1, GLYR1, POU2F3, NF2, IP6K2, SPART,
IP6K3, SCGB1A1, SPSB3, SSU72, GAS2L1, SLC3A2, NF1, FBXO27, MAP3K10, MAP3K9, CTSO, GAS2L3, GAD1, NPDC1, NRAS, ZNF320, CACNA1H, RAB32, CEBPA, BATF3, RAC3, ESS2, JUN, MCOLN1, TXN2,
ATXN2L, RHOC, HRAS, HSPA5, RB1, PIK3R2, MACF1, NCOR1, PDE6G, RNF7, BATF, GAS2, MAST1, TNF, MAGI3, IPMK, CREB3L2, ULK1, GTPBP10, TRA2A, TAF1A, PDIK1L, MAPK8IP1, SLC39A14, STK35,
MAPK8IP3, PPFIA3, KSR1, EXO1, DVL2, SLC2A2, MAP3K20, MAPK3, RTN4, USP28, RASD2, CASP3, MYC, RND3, EVPL, MAP2K7, DUSP8, E2F7, CACNB2, PTPN11, BID, TSHB, CFLAR, RELA, PGAM5,
MAP2K2, VRK2, KMT2D, FADD, MGAM, FOSB, DUSP16, JDP2, MAPK11, DUSP1, RRAS2, KIF2C, CCND1, SNCA, ATP5F1D, TNIP2, GSK3B, DSP, TBX3, ROM1, BUD31, SYNE1, RHOU, MAPK15, RND1,
RHOQ, DUSP7, TSPAN5, INS, MAP4K3, EIF4EBP1, ATF7, MAP3K1, IL1B, ZFPM2, SEC24B, MSTO1, STXBP5, PTPN6, VAMP4, FBXO45, AGO1, SLFN14, MAP3K7, SPSB4, CTNNB1, CAMSAP1, SENP5, MAPK4, AGO2,
IRS1, KIF2B, BAD, PFDN5, CSNK1G3, SLFN13, PCBP2, GRB2, SPAG9, FOXO3, KLHL20, TGFB3, ATF3, MAP2K4, DUSP22, GADL1, ZZEF1, HARS2, CYCS, CABLES1, KDM3A, RHOB, ATP9B, PIK3R1, SENP2,
TNFRSF1A, IP6K1, KMT2C, RHOBTB2, UGCG, NRBP2, COX8A, RHOD, PI3, TXN, DIO3, ATP5F1C, ARID2, MBP, CACNG1, FOSL2, FLNA, STAG1, MAP3K4, USP24, RHOF, PARK7, TRIB3, MAP3K5, ARL17B,
AHNAK, CASP9, CASZ1, TMEM41A, TLR4, RIPK3, DLK1, CDC42, EGF, NGF, BCL2L11, PPL, RHEB, LIPH, COX18, RHOV, TRAF6, MAP3K15, LIG4, SYNE2, AKT1, NUAK1, DSCAM, RAF1, MAP3K8,
DUSP9, SPTBN2, CRK, DDIT3, SOWAHA, MAPK12, BDNF, MTRF1L, MON2, MAP1A, IL6, ZNF519, MAPK8IP2, MAPK10, PRSS12, MTRF1, DUSP19, MEMO1, BRD7, ANKZF1, MYCBP2, MAP3K6, CREB1, USP9X, ITK,
FOS, RAP1B, COX7C, ULK2, AFF4, AKAP6, ZNF740, CASP8, CAMTA2, MTOR, CKAP2L, ARAF, MAPK14, APAF1, MAPK9, CDKN1B, GSDMD, PTEN, NEFM, DST, STAG2, GAS2L2, MAP3K2, MOS, ANKRD45,
SMARCD1, FAU, MAP3K21, CAMSAP3, VRK1, FOSL1, SPRYD3, SRC, ARID5B, ESPL1, SH3RF2, POU4F2, MAP2K5, USP34, SPSB1, PIK3CA, PIK3R4, HRK, RAB38, DGKG, GPS1, HMOX2, ST3GAL1, SQSTM1, SIGLEC12,
RHOG, SF1, DUSP6, MAP2K6, MAP3K11, RBL2, DVL1, WDR45B, PRDX3, KIF2A, TAB1, PPFIA1, TFDP1, IMMP1L, ZNF248, PLS1, CINP, ZNF516
